Organism: Homo sapiens
Source: Harmonizome dataset BioGPS Human Cell Type and Tissue Gene Expression Profiles
Set type: cell type or tissue
Association: gene-cell type or tissue associations by differential expression of gene across cell types and tissues
Measurement: gene expression by microarray

High expression (1466):
GCNT4, KCNA3, POU4F1, TRIM4, ZC3H12C, GFM1, AVIL, GDAP2, TCP10L, ZBED4, OR9A4, SLC14A2, APBA1, PLEKHS1, WT1-AS, CEP41, KRT75, OR5V1, PRKAB2, HROB, IGFL2, ADAMTS9, SRY, L1TD1, CLDN20,
POLR1G, POP1, SLC41A1, OR7D2, HTR3A, KRT82, CDH19, H1-6, RAB40A, TBC1D29P, LINC01554, PRDM11, ZNF74, PRPH, DACH2, OR13D1, ZNF569, SV2C, EFTUD2, NEFH, PDE6B, PRX, ZNF248, SLC2A13, H2AC15,
MRGPRX4, ATG16L1, YIPF1, SERPINB10, CNTNAP4, NHERF2, CDYL2, EDA2R, CRYGB, CEP250, TRNT1, CRYGD, KCNG4, MLLT10, GLT1D1, VWA1, TBCEL, TCP11L2, PRUNE2, JRKL, ABCB9, SCARF1, SLC35D4, MKRN3, ADAMTS19,
DAG1, ERI1, BORCS6, KHDRBS2, BRD7P3, TNFRSF13B, NEFM, TMC7, ZNF613, MC1R, LHFPL2, ALMS1, GTPBP3, OR6Q1, THNSL1, PRSS42P, IQCC, MAP3K20, NPFFR2, GABRR2, CALCA, ZNF816, HOXC13, ABCA8, SPTBN5,
FAM184A, AQP2, ANGPTL7, AVP, MPZ, MMP26, WNT8B, LGR5, PPT2, KPTN, NEK1, CALCB, IL1RAPL2, PCDHGB6, PRRG4, INO80, NR5A1, GPR107, SYT13, EXO5, TPMT, SULT1C3, PIGR, NGFR, RFTN2,
LZTR1, MTHFD2L, KRTAP7-1, WFDC8, OR2D3, TAPT1, PPM1L, SFXN1, ABCA12, TNRC6A, TMEM212, CDNF, OR7E5P, FRMD3, UCMA, PMP22, CYSLTR2, WDR31, ERBB3, ZNF542P, MEFV, CYP2U1, GOLGA2P2Y, DNAJC13, MACROH2A2,
DIRC1, DISP2, SP3P, KLHL14, ART4, CPSF2, FARSB, FRMD5, FAM111B, HS3ST2, POLR1F, PURB, OTOP2, VPS8, SPN, SIRT4, PHC3, LOC730101, TEX261, COG8, PRDM14, NPR2, HDAC8, GNRH2, UPK3B,
DNAH7, OR10G4, KCNMB2, COX16, CIP2A, CYP2A7, ZNF554, FGF19, CCDC121, NPHS1, SLC17A8, NAPB, DMD, ASB15, NFIA, GGTLC2, ZBTB39, H6PD, NMB, MYH14, TIAM2, HERC6, TMF1, SFRP5, ARHGEF10,
OR2T2, SPTLC3, SECISBP2L, SBSPON, RNF25, LPL, ZNF181, LRRIQ1, ZFHX2, OTUD6B, NYX, BBC3, ELK4, ESX1, ZNF215, LGI4, EYS, ISL2, PIGX, CCDC9, ABCA10, CFAP69, LRRC37BP1, SLC30A5, QNG1,
H2BC13, XRCC2, OR7D4, TMEM255A, SYT2, HAND2, CPA2, CYP1A2, GABRB3, CHRM2, KCNJ12, KRT76, EDAR, PLEKHA4, SOHLH2, STRA6, PARG, NR5A2, UBE2D4, ZNF835, STAC, HAO2, ANXA9, CNTN6, RAD51B,
MYF5, KCNJ14, S100B, CASKIN2, SMA4, ZNF214, CLEC4E, MAPK8, GP6, IFNA4, THTPA, ADAMTS15, ERC1, CYP2B7P, OR9K2, NIPSNAP3B, OR1J2, WFDC12, LRRC28, IGH, NAALAD2, SSTR4, PHYHD1, DNAJC28, PRRX1,
VPS36, OTUD4, VPS33A, TCTN2, ABCA6, AHNAK2, CFAP70, XAGE2, SLC68A1, TBC1D14, SGIP1, PRDM8, ZNF560, PMP2, COMMD2, EPN1, CCDC174, INHBC, OPHN1, REEP1, NAPG, RNF17, IBA57, LRRC56, NBEAL1,
ATF7IP2, DOHH, EPYC, CCDC170, SAMD4B, GAS8-AS1, PRDM9, SNX25, DGCR11, COL28A1, DENND4C, CAPN13, SEMA5A, ECE2, DUSP19, EFCC1, ADGRF1, C6orf15, ARVCF, EHBP1, ZNF552, BICD1, TMPRSS11A, IL36B, DIP2A,
HDX, ARK2C, CACNA1B, LILRA4, PACS1, DAPK2, CCDC125, KIF27, EFCAB3, HMGCLL1, GOLM2, ZNF480, DNAI3, SNCG, CDK15, SLC39A11, NR2C1, BLTP3B, UBE2F, ADAM32, LOC646934, JCAD, KDM1B, FSIP1, MTAP,
IMPACT, EPX, EFR3B, PKHD1, CENPO, OR7G3, RPS19BP1, ZSWIM5, VN1R3, FGF13, DCAF4, ADAMTSL4, SNX15, SCD5, POM121, KIF21A, ULK3, KIAA0825, ATXN2L, GDAP1L1, FOXP2, NXPE1, FAM66D, STK40, TECRL,
SANBR, SYT10, ELMOD2, TCEANC2, FABP2, RCBTB1, APOL2, NYAP2, SPAM1, NRIP2, CDRT15, NXPE3, TARS3, SLC19A4P, PAN3, TMPRSS15, ETV3, RNASE8, KMT5C, NUBP2, WFDC5, KRTAP17-1, UGT2B10, AFG2A, VIM,
LRRC39, MED10, APOO, UMOD, GPR139, FAM186A, CCNJ, SGCZ, SFXN5, OR51D1, GPR3, SIRT5, LIPM, OR1F1, MTPN, CCNJL, HSF2BP, MIA, PAFAH1B2, CCN3, SRD5A2, MC2R, PNLIPRP3, WWC2, DDX59,
SIGLEC15, DPP9, CDC5L, RFX3, TNS4, TRPC4AP, TSTD2, SLC71A2, KCNQ3, LOC254896, KIF13A, COL20A1, RELN, KCNT2, UBR3, CCDC39, TACC1, ANKRD42, RAX2, LAMA4, MFRP, BAGE, RCE1, KLF14, WDR76,
VDAC1P1, UHMK1, FAM174A, TAS2R9, EAF1, RIPOR3, CDAN1, GPAT4, SAMD10, KLK9, WDR17, RDH8, POU6F2, NUS1P3, UBQLN4, PGBD2, TRPV6, MGC10814, HOXC8, FAM76B, RSPO2, ZNF747, SIGLEC6, CYP4A22, MPV17L2,
PLCD3, SERTAD4, METTL1, ATP10B, SLC25A16, AAAS, CD59, GJD4, HDGFL1, CEP57L1, BRK1, NUMBL, NDRG1, ZNF563, TEPSIN, DNAH3, LMOD3, SPTY2D1, SLC49A4, OR10G7, ZBTB44, FMOD, AZGP1P1, CAPN12, PLEKHG5,
ZNF510, NRG4, TMIE, FAM162B, ZNF528, CTSD, TRMT61A, SACK1B, LAMB4, RAB43, HMX1, H2AC21, KCNA6, GDF11, CSMD1, SLC24A4, FOXP1, PPP1R3B, HAUS2, KIRREL2, LACTB, CEP128, PRKN, POFUT1, ZNF565,
RICTOR, ST8SIA6, PHLDB1, SCGB1C1, SERPINB12, SP8, PYM1, CCNQ, S100A10, ITGA10, GNAQ, BBS2, ANO5, IFT80, FBXW9, HSF4, RPAP2, C14orf39, ARFRP1, SCN9A, GRIPAP1, TMEM51, TMEM62, OR5T3, TGFA,
KIAA1586, MED12L, CASK, PYCR2, ARRDC1-AS1, TBC1D30, ZNF385B, LMAN1, LOC440786, SLIT2, ZNF256, ARMC5, MYO18B, CCR6, MINDY3, CD109, DOCK11, ZNF639, ADAMTS6, ESM1, NDUFAF5, NAALADL2, DYNLT2, MCM3AP, CEP20,
FLT1, CTNNA1, DDX55, RASAL2, AADAT, PRSS48, LUC7L, OCA2, ANO8, PSMD5, DPP7, MMRN2, SCRN3, MEGF9, CNTN4, MAP3K21, PRRT3, RBM12B, VIRMA, TEKT4, IQGAP3, ZNF660, PLAAT2, KLF16, LOC343052,
TBL1Y, ENAM, CARMIL3, COL27A1, RAB39B, GLRA3, CEP95, RHEB, NXPH1, SLC6A3, PRICKLE2, CRYBG3, CPT1A, PTCRA, CCER1, PLPPR5, SPX, RBM48, CHRDL1, TMEM156, ITPRID2, SYNE3, ALPK1, MIPOL1, RILP,
GP1BB, RBBP8NL, PPP1R12C, CCDC8, DOCK7, DPH5, KCNC2, ZDHHC5, MON1A, TSPY1, PLD2, ADAMTSL3, LCN8, LOC729164, MRPL32, KRTAP3-2, IGFALS, ARHGEF26, MARVELD3, ZNF268, TRIM26, GLI3, TPRN, ESCO2, PRTG,
MAP2K7, PKHD1L1, BLOC1S6, SIPA1L2, TAS2R4, SLCO4C1, USB1, TRIM45, SPRED1, CA9, PSG6, CHP2, OR1G1, MPPED2, EFNB1, TSHB, DDI2, IFNA17, SLC24A2, ODAD2, TEDC1, RFX7, STXBP5L, NBR2, UGT2B28,
NOL4L, TMEM18, KIAA1328, POLR1B, CWC15, MID2, ZNF341, FMN1, FBXL17, RBMXL3, EXOC3L2, PRSS35, ZNF611, OR8J3, TMEM44, CCKAR, AEBP2, WNT3A, CPNE8, BDP1, ARHGAP22, MBTPS2, UBE2O, ABCA13, POMGNT1,
IMMP2L, CCAR1, SLCO6A1, NUTM2F, LDHD, LRG1, GALNTL6, KIAA0319L, ATXN8OS, CYP19A1, BIRC7, IRX4, KDM4A, LHX8, ZNF596, SLC2A11, ADH7, POLR2J4, H2AJ, LCLAT1, FERD3L, ITGA9, ADAMTS18, SPATA18, RBM26,
ARL6, MED29, CCSER2, ZYG11B, JSRP1, GAB4, UTP15, RASEF, KRTAP4-12, TXNDC11, UBE2E2, ADAM18, WNK2, SCN10A, TRAF2, AKR1E2, FAM76A, AGFG2, AGAP3, SCAND3, AWAT1, EXOSC3, KCNH3, ARK2N, ZNF556,
LIPI, ZNF607, ZUP1, H2BW2, ALK, OXTR, TDRD9, NKAP, MAB21L3, SFTPD, FRA10AC1, SCN7A, RCOR2, PLEKHH2, CLTRN, ZNF444, DCLK3, IDNK, CCDC187, TIMM9, LOC100287387, SLC8A3, NPRL2, TGM7, PCDHA9,
CSMD2, SLC25A47, RNF213, PTCHD3, ZNF641, SELENOK, SYT14, CYP4F11, EMID1, SNX13, WDR87, METTL15, GPRC6A, IFNK, FAT4, EPO, CTNNAL1, CYB561D1, DGKE, GBP4, IFNA8, DMRT2, LINC00597, GRPEL2, BDKRB2,
SLC12A3, RBM41, TMTC3, LARP1B, ARHGAP10, FASLG, ESYT2, TTC6, TRAPPC1, ZNF260, ZNF462, FAM110D, AP3B1, CEP104, SLC6A11, ZNF704, FSTL5, GRWD1, LRRC4C, EPHA6, TIMP4, FBXL20, IL17RE, POLK, IL26,
ARRDC1, TMEM117, MAGI3, GPR45, ARL13A, ERGIC1, PPP1R9A, PRR12, BTBD16, PDZD2, CHD6, COG6, GAB3, H1-8, TP53AIP1, ANKRD30B, CES1P1, SUDS3, ANO10, CYLC2, TIMM8A, H2BC26, SATL1, LOC284379, ENTREP3,
CORT, C1orf87, ARMC7, COL16A1, GEMIN5, DMGDH, PROSER2, ADAMTS5, CFAP58, LOC647070, CRYBG2, PRPF38A, RSPH1, ATOH8, KCNJ13, PNLDC1, HACE1, PCBD2, MAGEB3, UBE3D, FKSG49, ZNF823, NIPAL1, INF2, FSD1L,
MIB1, CDC42SE2, CSMD3, CPPED1, NUBPL, GABARAPL3, BIVM, FBXL2, HOXD1, AARS2, OR52K1, TRUB1, STEAP3, LMO7, RNF157, CNPY4, ALKBH4, SLC30A8, ZNF300, MIS18BP1, WDR49, PRTFDC1, ZIM3, PPP4R4, FAM81B,
MCF2L2, SUMF2, ZNF354C, ZNF44, MTCL2, ADH4, PCDH1, LOC113230, DUSP23, TMTC1, ANAPC7, ALDH1B1, MYL10, ZFP30, YPEL2, COX6A2, ADGRF4, CEP85L, CGAS, CYP2B6, NKAIN4, CEACAM19, GLDN, HCG9, FBXW8,
ZNF17, FBLN5, RS1, XAGE5, TPPP3, CLEC4F, EMSY, CFAP43, RAB23, DOCK5, MCM9, PAX7, TOR1AIP2, PAGE3, SUGT1, ZNF687, UBR1, ZFP69, PDE4C, KCNH5, VAX2, NRBP2, MANEA, DGAT2L6, DNTTIP1,
VPS52, TSGA10, KLRG1, SIRPD, MUC13, SSX3, FSCN3, SOCS7, CTAGE9, SNHG20, LLPH, HAUS5, ULK4, H4C8, CYP3A7, OLFML2A, RHBDD1, NRK, PSTK, ATP13A4, ARHGAP19, FOXD1, PCDH12, GRAMD2A, KIR2DL5A,
USP28, ASAP1, LAMA1, DYNC2H1, MTM1, CEP57L1P1, CHST9, REEP3, FOXR2, GJB3, INGX, L3MBTL3, ZNF99, EMP2, LZIC, TAAR8, TBC1D9B, EVX1, BRMS1L, RPL7, LGALS12, BROX, LONRF1, PPHLN1, HECTD1,
TTTY13, ZNF526, TTBK2, C7orf33, OMD, CAMK2N2, RPL23AP53, BTF3L4, DDHD1, MYO5B, ADAMTS10, ATP11C, FOXA3, AKR1B10, OR7E37P, MYO1C, PDGFB, APOD, SLF1, TMEM128, PNPT1, NFAM1, REST, C9orf85, TMX3,
TRIM7, FYRD1, PRELID3A, ITSN1, PRR11, FAM153A, BIRC6, SH3TC2, WDFY2, CRYBB2P1, KCNS1, NCR1, SYCP3, POFUT3, CCAR2, KCNK7, ZNF160, ALKBH1, C9orf152, NIN, CARD18, AK7, DAPP1, LOC392485, EPB41L5,
TLCD3B, EME1, DRC4, EFCAB13, TRIM63, OR52N2, STIL, ZNF284, LOC285423, AP2A1, GON7, FBXO27, NLGN1, DPY19L4, ZNF253, PMCHL1, PROP1, FKBP6, SLC5A12, DPY19L3, ZNF678, AZI2, CDH13, CRB2, SLC12A8,
ARHGAP18, ANKRD24, P4HA3, NOM1, ANKRD31, ZSCAN22, PLCD1, BTNL3, CCDC71, VEPH1, C2orf68, HELQ, PIPOX, CPA4, KIRREL3, BRWD3, ZCCHC9, INE1, LOC100286895, SLC5A8, AGPAT3, EIF2AK4, DNAJC24, NUDCD1, RPF2,
RGS6, NANOS3, APLNR, FBXO8, ZNF507, CNST, RET, HPS6, ACSM5, FAM106A, DLG2, HORMAD1, ZC3H7A, HAMP, ALYREF, LINC00869, PHF20L1, SYCN, SMG5, ATAD5, CLSPN, ELK1, TMEM68, LAMC2, NPHP3,
DSEL, POTEA, MAP10, SLC32A1, VTI1A, CEP19, AMDHD1, HUNK, DSN1, ZNF75D, RPTN, MRPL28, UBA6, FBXO16, MSANTD3, ZBTB25, SLC11A1, ZNF326, TIGD7, SOX10, LEP, NECAB1, FEM1A, ZNF492, IL2,
NFATC4, TRIM16, ZNF546, FSCB, LENG1, ZNF511, RNF135, CPA6, MYO7B, LARP4, PPM1K, ADGRG2, PDCD6, CSPP1, DMKN, MAB21L2, DPP10, PHACTR1, PUS3, SBF2, DCBLD1, SLC26A9, COL24A1, SDK1, RTBDN,
LAMA2, HERC4, HRC, FKBP14, MUC5AC, TINAG, PRR29, ADAMTS16, LGALS13, RECK, ZIC2, ZNF43, MTARC1, ANKRD13C, SACK1A, LGI2, ZNF154, WFDC10B, CCDC186, LOC344065, SH2D1B, PBX2, ZNF624, ZNF468, ASB8,
LBX2, IL22RA2, NEDD1, ZFYVE19, TAFA4, UNC5CL, GOLT1A, SPMIP4, PARP16, HOXB3, PCDHAC1, POC1B, CTAG2, ARSK, FGF21, PAPPA, GLMP, DDX53, PNO1, PLK3, OSR1, LMBRD2, SYNJ2BP, PCDHGA8, ACOXL,
RBP5, RAB7B, TTC13, MUC3A, LRRCC1, EPHB4, CST1, SPARC, UPK1B, ZNF594, ENTPD7, ZNF701, OLFML1, C1orf198, KIR2DS2, INTU, NCOA7, KRTAP4-2, HIC1, UNC5D, TSPAN8, RMP64, KCNIP1, TEDAR, ZNF649,
MT4, C4BPA, SPAG17, AS3MT, PLD5, CXCL13, RNLS, CEP112, ART3, ZSCAN29, PTGFR, FABP4, PTK6, AFG1L, EIF4G2, NAA25, MGARP, RASGRP4, LRSAM1, COA8, SKA3, GALNTL5, LOC339803, ZNF707, CYP2C9,
LMTK3, ERC2-IT1, DNMBP, INTS3, GPATCH2L, MATN2, IL9R, ZNF875, JADE1, TIGD5, CRNN, EXOC6B, SEC16B, SBNO1, CEMP1, RNASE2, FOXJ2, BCO2, FUNDC1, CYB5R2, NYNRIN, SLC37A3, CMKLR2, DEUP1, OR1N1,
PABPC1P2, NELL1, IFT81, FOXO1, H2AC17, COL5A3, MUC19, TRMT44, ARHGAP24, ZNF485, TMEM89, ZMYM5, PYGO1, ZNF30, HECW1, SPATA9, G3BP1, APOOL, GPSM1, PLAG1, DDR1-DT, CSGALNACT2, ZNF324B, TBC1D2, KIAA1143,
ERICH3, ANGPT1, SOCS6, PARS2, ROBO3, ZNF503, CAPN14, GIMAP7, ITGB4, MGC16025, STMN2, ETV7, C14orf93, DMWD, CERKL, GNG2, ZNF831, DCDC2, NSD3, SETD1A, THAP6, PPARA, ZDHHC19, RRM2B, KIAA1958,
ZNF493, TSPAN2, DYNC1H1, PEX12, TNR, ZNF75A, NF1, KLHL23, IFITM2, TEX35, CLNK, NPPB, EDRF1, ZBTB9, LENG8, LOC644450, IFNA14, TSPAN15, ADGB, DAB1, MATCAP2, SLC26A7, HDAC6, MYO9A, TAMALIN,
KANSL1L, HTR6, ZNF283, STOX1, DIPK2B, TINF2, PIWIL4, FAM194C, CCL11, CCDC18, PDCL2, VSIG4, ZC2HC1A, MICAL2, APOL5, RALGPS2, CYP11B2, TBC1D10A, ALDOAP2, MSH4, DNAAF1, RSPH4A, PRKG1, LIN28B, ARHGAP12,
CEP152, SRL, CCDC50, AGR3, AMN, NAG18, SNX12, SIGLEC5, FCN2, PRDM15, TRPC3, PPIL4, CYRIB, MEPE, SLC16A10, DDX60, FHIT, RIPPLY3, C11orf16, AP1S3, RHBDL3, ANKRD36BP2, CRCP, IL37, ZNF567,
SERPINB8, PGF, ARMC6, MCM3AP-AS1, CAPS2, GATM, PTAFR, CAPRIN2, DCAF16, RAB11FIP5, CHAC2, NSRP1, CYP39A1, SLC19A3, IGLV4-3, USP6NL, ANGPTL4, SERPINA10, POLDIP3, HHLA2, KRT24, ADCY3, NR2C2, CAPNS2, LRP6,
TAS2R16, SYNPO, SNHG3, TXNRD3, PHKB, OR10A7, TASL, ZNF674, FBXO44, AKIRIN2, PDE12, CBLN4, NUP210L, CAGE1, FAXC, TTTY14

Low expression (162):
YJU2B, STARD5, IMP4, CHRND, SLC6A7, EPHX3, PPP2R2D, SF3B2, GTF2F1, HAS1, MYBPC3, RBM14, RNH1, TMEM94, G6PC2, VPS72, NTSR2, NOAZFP, SPOP, PNKP, IFT20, CDC34, PAFAH1B3, TTTY15, TARBP2,
CPSF4, TNFSF8, SLC25A44, ATG101, RNF208, MAML1, IFNAR1, POLR3K, SDF2L1, CSF3R, SUPT7L, ABL2, MAT2A, SEMA7A, URGCP, ALDH1L1, NCAPD3, ATP2A1, CLUH, REN, TSG101, KHDRBS1, TYW1, MAPK1IP1L, PIGL,
NDUFAF1, SMARCAL1, ZNF593, CREB3, NAGK, SAFB, NRGN, MRPS12, MRPL16, MRPS28, CLXN, LILRA6, HARS1, SRRT, OPN1SW, WDR4, GOLPH3L, NOL11, MTMR14, YWHAH-AS1, MPC2, CLDN15, SCAMP3, WDR59, PPIE,
TUBGCP2, RAB35, BCO1, NOS3, LGTN, FCGR2C, LINC00339, ARMCX6, LSM7, GSK3B, HELZ, PNPLA6, UBE2Z, BZW2, BYSL, MIEN1, AP1G2, CHRNE, NDUFS8, RLBP1, UBE2K, ATP5F1D, NCOA6, CDK13, NTN1,
PITX3, SRSF4, RHOD, SMG7, DHX58, FHIP2B, SHMT2, TFF2, GRPEL1, LRRC3, POLR1D, LAS1L, HIGD2A, ATP6AP1, SDAD1, RANBP9, OR2F2, RBM15, TEDC2, MED16, ALDH3A1, CDX1, TRIM32, NCK2, SNRNP35,
NR1H3, TENT4A, PGLYRP1, DNAJA2, HSF1, TSSC4, MRPL17, DRC3, GJA3, UPP1, IKBKG, UBR4, PELI2, CACNA1H, IVL, CFDP1, RNF113A, P3H3, CFAP298, FZD9, SUCLG1, PRELID1, TRMT112, ARHGEF3, SURF1,
H2AC14, EEF1AKMT2, NADK, COQ9, KLK10, PCDHA6, DRICH1, IGLV6-57, PSEN1, RASAL1, SOX21, IL13

Gene set: DorsalRootGanglion
A ganglion on the dorsal root of each spinal nerve that is one of a series of ganglia lodging cell bodies of sensory neurons. (BRENDA Tissue and Enzyme Source Ontology, BTO_0001264)
